Abnormal Placenta Size MP:0004258
Mus musculus, Enrichr library MGI Mammalian Phenotype Level 4 2024

Set type: genes associated with a phenotype
Resource: http://www.informatics.jax.org/

Genes (40):
- Hacd1 (3-hydroxyacyl-CoA dehydratase 1)
- Fzr1 (fizzy and cell division cycle 20 related 1)
- Anapc15 (anaphase promoting complex C subunit 15)
- Focad (focadhesin)
- Scrib (scribbled planar cell polarity)
- Cars2 (cysteinyl-tRNA synthetase 2, mitochondrial)
- Myo18a (myosin XVIIIA)
- Cxcr4 (C-X-C motif chemokine receptor 4)
- Hmox1 (heme oxygenase 1)
- Ssr1 (signal sequence receptor, alpha)
- Notch2 (notch 2)
- Fgf15 (fibroblast growth factor 15)
- Mthfd2 (methylenetetrahydrofolate dehydrogenase (NAD+ dependent), methenyltetrahydrofolate cyclohydrolase)
- Rtl1 (retrotransposon Gaglike 1)
- Slc7a7 (solute carrier family 7 (cationic amino acid transporter, y+ system), member 7)
- Slc30a9 (solute carrier family 30 (zinc transporter), member 9)
- Med16 (mediator complex subunit 16)
- Pus7 (pseudouridylate synthase 7)
- Adar (adenosine deaminase, RNA-specific)
- Dap3 (death associated protein 3)
- Ranbp1 (RAN binding protein 1)
- Gnptab (N-acetylglucosamine-1-phosphate transferase, alpha and beta subunits)
- Ankmy2 (ankyrin repeat and MYND domain containing 2)
- Shmt2 (serine hydroxymethyltransferase 2 (mitochondrial))
- Ly6e (lymphocyte antigen 6 family member E)
- Piezo1 (piezo-type mechanosensitive ion channel component 1)
- St14 (suppression of tumorigenicity 14 (colon carcinoma))
- Sufu (SUFU negative regulator of hedgehog signaling)
- Zwilch (zwilch kinetochore protein)
- Fgfr1op2 (FGFR1 oncogene partner 2)
- Arhgap28 (Rho GTPase activating protein 28)
- Klb (klotho beta)
- Myh10 (myosin, heavy polypeptide 10, non-muscle)
- Bloc1s2 (biogenesis of lysosomal organelles complex-1, subunit 2)
- Amt (aminomethyltransferase)
- Myh9 (myosin, heavy polypeptide 9, non-muscle)
- Cox7c (cytochrome c oxidase subunit 7C)
- Med1 (mediator complex subunit 1)
- Sfmbt2 (Scm-like with four mbt domains 2)
- Ddx39a (DEAD box helicase 39a)
